ELF5
Mus musculus, Enrichr library JASPAR PWM Mouse 2025

Set type: genes with a predicted binding motif of a transcription factor near the promoter
Resource: https://jaspar.elixir.no/

Genes (2499):
Htr3a, Glmn, Eif3g, Hrh2, Dhx15, Gadl1, Atp2b4, Shb, Sult2a1, Ackr1, Ppp2r2c, OR5F1, Hnrnpul2, Taf2, Sirt1, Snx4, LGALS7B, Rbmxl1, Lrfn1, Gast, Stard8, Arpp19, Gpbp1, Riok2, ZNF724, Csf3,
Rhou, RNASET2, Tecr, Tmem176a, Clec5a, Cstb, Pigu, Ankrd1, Cxxc1, Klhl22, Pole2, Dio2, Boc, Abi1, Sycp3, Prkag1, Nr2f1, Ppp1r12c, Scamp2, Cldn7, OR2T7, Rrad, Psmb1, Hnf4g, Fsd1,
Impa2, ZNF845, Slc27a1, Plpbp, Zdbf2, Slc22a4, Rps28, SLC35E2B, Fam3b, Aamdc, H2bc13, Dusp10, Hspbap1, Pspn, Snrpa1, Fchsd2, Apol7a, Ttc23, Dmap1, Ccm2l, Slc25a47, Dpcd, Sgpp2, Ccdc32, Tigit,
Cryga, CLCA4, Sdf2, Tssk2, Echs1, Uqcc5, Dph6, Cdon, Aspn, Col11a1, Ect2l, Vwa5a, Erc2, Vps35, Meox2, Extl1, Gpr173, Pbx4, Tnfrsf11b, Gzmm, Pemt, Fstl1, Wdr43, Klk9, Thop1,
Mogat2, Lpar5, Or51d1, FRG2C, Pacs1, Cabp5, Nav2, Kti12, Smpdl3a, Tmeff2, Or6b3, Arid4a, RHCE, Unc45b, TAS2R40, Ralb, Fbn1, Anxa3, Pla2g12b, Sos2, Mt4, Trim32, Ostn, Foxred2, Lrrc49,
Bak1, Rdh16, Col4a5, Abcb1b, Irak3, Nlrp3, Zfp512, Zfp697, Zfp706, Setd1b, Flywch1, Ankrd44, Klf8, Sik3, Armcx3, FAM209B, Rfx6, Epha2, Slc25a46, Xpc, Zfp329, Telo2, Nras, Mrpl53, Ldlrad3,
FAM86B1, FAM9B, Dok7, Ulk4, Golph3l, Atp6v0e, Csrp3, Garin1b, Arhgap44, Ms4a18, Cd28, Pde7b, OR4A16, Ddx1, Cald1, Il17rc, Elmo3, Or5v1, Dclk3, Spice1, Rlim, Ms4a14, LILRB5, Or9i1, Slc2a8,
Spred2, Eif2ak2, Rimklb, Ndufs5, Rpusd4, Gjc3, Ctsh, Nxt2, Sema4a, R3hcc1l, Ftsj3, Tac4, Pcdha5, Magea10, Nup98, Lrtm3, Atg2a, Shisal2a, Kcnc2, Lcn2, Mmachc, Dapp1, Ifnk, Pglyrp1, Or11h4,
Tbc1d30, Gp1ba, Mat1a, Ptgir, Sec23ip, Zp3, Arl11, Svs3a, Hspa4l, Hdhd2, Lrig1, Ifit1bl2, Rwdd2b, Mocs3, Utp3, Il31ra, Cib3, Poldip2, Slc25a18, Daam1, Ndufb11, Ak1, Pik3r5, Ppp1r14d, Armc3,
Zbtb39, MBD3L5, Htr1a, Pnma8a, Fgf7, Plxdc1, Creb5, Card14, Catsper3, Nmt1, Efhc1, Ccl27a, Myo1g, Lck, Msmb, Msrb2, Zc3hc1, Plekho2, Or2w1, Zfp239, Klhl30, Magee2, Man1a2, Slc4a1ap, S100a9,
Atp1a4, Ptgr3, Heatr3, Ints1, Foxf2, Kynu, Ptprn2, Nop2, Daxx, Pnpla3, Actl6b, Sorl1, Rnaseh1, Apoa5, Hs3st1, Snupn, Pigr, Dtx3, Slamf9, Pif1, Gpr107, Tm2d3, Cdc42ep3, Acyp2, Cldn25,
Cfap161, Asmt, Nprl2, Unc5cl, Dand5, Mcemp1, Prl, Ddx23, Rtl5, Or2b11, Efcab7, Ang, Ank3, Htr2c, Pcdha1, Sharpin, Spint1, Ptbp3, Faim, Cd200r1, ZNF34, Sart3, Vrk3, Opcml, Ggt6,
Gpr34, Etv3l, Acer3, Rfx7, Styxl1, Cutc, Lama4, Rnf26, Pak1ip1, Gas2l2, Rpl34, Tsc22d4, Pla2g15, Asb10, Rxfp2, Shld3, Adra1b, Znhit2, Sfmbt2, Catsperz, Lrch2, Antxrl, Ptchd4, Rad21l, Lrrc4,
Zfp775, Pycard, Lrrc17, Stat3, Ager, Prss58, Gabra6, Camkmt, Slc25a11, Gak, Tmprss7, Clca2, Klhdc1, Lca5l, Spata17, Snx20, Tm7sf3, Foxl3, Kcnk1, En1, Synj2bp, Acot11, KRTAP10-11, Or52p1, Cftr,
Pp2d1, Ythdc1, Sowahc, Wls, KHDC1L, Bsnd, Pgap1, Sco1, Tmem92, Pcdhb7, Kics2, Shroom1, Krtap29-1, Tor4a, Prr15, Cpne8, Mrpl24, Tshz2, Rpl27a, SLC22A9, Zmynd10, Rab29, Cbr1, Apoa1, Twf1,
Ctsg, Nelfcd, Npw, Col3a1, Elovl3, Senp7, Ero1a, Ly6g6f, Ap2s1, Taco1, C5ar1, Trrap, Hhla1, Slit3, Wscd1, OR4C45, Pls3, Styx, Olfml3, Irak1, Inca1, Mettl27, Zpr1, Stac, Cd2ap,
Il10, Dspp, Rhbdd2, Ube2z, Nkapd1, Lrp1b, CYP4F2, Cuedc1, Qrfp, Gpnmb, Cnga4, Tinagl1, Tcf19, Paox, Lct, Egfl7, Bbs4, Eif4a3, Or5b3, Ndufaf4, Abi3, Ykt6, Kiss1r, Ppm1k, Timm50,
Ffar1, Ccr3, Il12a, Aaas, Septin7, Dexi, Fam76b, F2rl3, Pla2g4a, Mycl, Ahsa1, Tmc8, Lcp2, Panx3, Sf3b5, Arhgef9, Spmip2, Cpxcr1, Tspan7, Cltrn, Thy1, Bub1b, Slc33a2, Cd86, Zdhhc14,
Mrln, Aspa, Mmp12, Or8d1, Dmtf1, Gng4, Chia1, Il1rap, Kitl, Dnali1, Adra1a, Mdh1b, Lefty1, Ltk, Cttnbp2, Tgfbr1, Trem1, Cul1, Pcdhgb4, Gramd1a, Ppm1e, Clec10a, Acaa1a, Cchcr1, Fgd2,
Dach1, Asb5, Zfp263, Hspa4, Prelp, Orc6, Mdga2, Rd3, Lipg, Aldh1a1, Tubb4a, Rbbp5, Pcdhga9, Pnisr, Vsig1, Kifap3, B3galt2, Adgrf4, Cd226, S100a5, Nkpd1, Gbp4, Mob3c, Or10g9, Actmap,
Lhfpl3, Or13a1, Ubn2, Irf5, Hsd3b1, Cnga1, Klhl32, Flt4, Dcstamp, Oscar, Immp1l, Snca, Gzmb, Aadacl4, Ppm1m, Tub, Jagn1, Slc16a5, Zfp512b, Zscan18, Nanos2, Sectm1b, Slc7a9, Wdr3, Ano5,
Agbl1, Adck5, OR2AK2, Mtch2, Erh, Trappc9, Aff1, Klhl40, ZNF646, Cdk18, Dpep2, Fhip2b, Jarid2, Fa2h, Prlh, Pyy, TAS2R13, Or11g2, Cwf19l1, Sstr2, Or4b1, C1s1, Serpinb9, Tenm3, Mybbp1a,
Smc1a, Gsdmc, Gnpda2, Tpcn2, Brix1, Maneal, Srsf7, OR5M1, Tpo, Glod5, Ribc1, Cd300lf, Romo1, Fbxl14, Slc6a18, Epha6, Hacd2, Fscn3, Tfpi, Or4c15, Flg, Stx18, Pxmp2, Il18r1, Eea1,
Prr15l, Megf11, Svopl, Slc38a1, Krtdap, Vps72, Tdrd7, Pole4, Rad51b, Acsl4, Nxn, Hint1, Acss2, Rtl8c, Ndnf, Copa, Ankhd1, Dlk2, Or5m3, Dnajb1, Cln8, Zup1, Mybpc2, Msantd5, Nlrp9b,
Rem2, Tle6, Spink13, DEFB130B, Pdzk1ip1, Shoc2, Rab27b, Fpr2, Ano2, Smim31, Cd6, Ppp1r12a, Krtap26-1, Nudt16, Alx4, Txn2, SERPINB3, Nlrp4e, Trappc13, M6pr, OR5H15, Rbx1, Mbd6, Eda2r, Aph1a,
Sgk3, C3ar1, Gkn1, Txndc5, Gpsm1, Gtf2f2, Agbl2, Mgst1, Cd46, Txnrd3, SERPINB1, Hlf, Tnfsf9, Polm, Klk5, Snapc2, Cwc22, Slc50a1, Tspan32, CLEC4C, Ddx24, Nmnat3, Defb36, Acap1, Or3a1,
Ppp2r5d, Thsd4, Papln, Pde1a, CYP3A5, LOC112694756, Mbd4, Zfp414, Dpp7, Mall, Shox2, Snai1, Siae, Plekhg4, Rttn, Rbm38, Or2a25, Angpt4, Stau1, KRTAP5-11, Ankrd33b, Trim27, Colec11, Med12, Tmed7,
ZNF747, Niban3, Lnx1, Itm2c, OR8G5, Tdg, Rdh11, Teddm1a, Erbb2, Ctsd, Resp18, Naaladl1, Col4a6, Cimip2a, Itga2b, Mettl6, Slc25a15, Higd2a, Or8k3, LY6S, Cap1, Pde6a, CYP4F8, Palm, Adam20,
Bcl2l15, TUBA3C, Cln3, Dnajc14, Id2, Zfp523, Tmem171, Enam, H2ab2, Tff2, Zkscan8, Trim72, Atad2, Samd12, Zc3h18, Arhgef38, Sucla2, OR4X2, Vat1l, Gbp5, Krtap5-2, Kcnh8, Pggt1b, Cish, Garin1a,
Dcaf11, Trim31, Tcn2, Slc6a20b, HLA-DMB, Slc68a1, Ly6e, Glp2r, Vdac2, Or10q1, Sirpb1a, Sft2d2, Prkx, Ids, Top1mt, STON1-GTF2A1L, Cdca4, Hapln2, Retreg3, Ltc4s, Tm6sf1, Il1b, Spink2, Rtp4, Zmynd15,
Ankrd22, Mrps35, Soat1, Lsm3, Dgcr2, Snn, Fermt3, Ccdc175, Cttnbp2nl, Sox10, Zfp142, Atp5f1d, Pigf, Mdfic2, Hoxb5, Gli2, Fnbp1, Tunar, Gabra1, Oosp2, Ptprr, Kctd17, Taar9, Slamf1, Foxa1,
Isx, Esx1, Eci2, Ubl4a, Cox15, CYP4F12, Prkcsh, Crip2, Srgap2, Troap, Chordc1, Gja1, Tceal1, Slc31a1, Lynx1, Timm9, Msn, ZNF791, Or8b12, Tspo2, Rbm47, Drd3, Timm8b, Pml, Pcdhac2,
TNFRSF10D, Or2h1, Eras, Deup1, Lrrc3c, TCP10L, Adamts8, DEFB110, Oas1b, Cetn2, Asb11, Clcf1, OR51V1, Bccip, Zfp326, Rnf34, Tex10, Psmc3ip, Odad2, Or5c1, Egfl6, Tbc1d9, Agr3, Degs2, Birc5,
Tex38, Smco1, Tbck, Prnp, Krt9, Ung, Polg2, S100a13, Emb, Gsx1, Fgfbp1, Tnpo3, OR7D4, Nxf2, OR4C16, Creb3l2, Rab11a, Slc37a1, Abi3bp, Ecel1, Or6k2, Pih1d2, Abcd4, Rab19, Slc4a2,
Plg, Zyg11b, Bcl11b, Skap2, Stmn3, Coa3, Prkab1, Agpat5, Arhgef6, SPINK9, Mymk, Plppr4, Tacr1, Kirrel1, Ddb1, Dhx33, Arb2a, Cs, Trim7, Rag2, Tagap, Larp7, Glb1l3, GGTLC1, Ncapg,
Or9k2, Timp1, Edaradd, Pigg, Fam110b, OR2A1, Lgalsl, Gpr180, SPDYE21, Asxl1, Nckap1l, Bbs12, Dcxr, Pabpc6, Stx6, Msi1, Brip1, Zbtb37, Kcng4, Pla2g2a, Kdm4d, Pik3r6, Trdn, SLCO1A2, Tnk1,
Krt40, Tpm2, Slc30a3, Ndst4, Champ1, Heca, Lpin2, Or5k3, Pierce1, Eny2, Bloc1s3, Pigm, Aipl1, Tmppe, Gpr31, Sdc1, Dmwd, Gdi1, Stom, Dlec1, Slc17a4, Tnfrsf13b, Galc, Heg1, Havcr1,
Mgat5b, OR9H1, Egfr, GRAPL, Pde6h, Cdc5l, Cetn1, Acrv1, Dnase1, Oscp1, Rplp2, Zfp629, Fdps, Mterf2, Pate1, Hid1, Esr2, Rhobtb2, Gnb1, Tmem161b, LOC107987479, Mtcl3, CYP2A7, Gml, Ptpn3,
Sir2l1, Lrrc59, Odf2, Rraga, Slfnl1, Ndfip2, Frmd4a, Cd2bp2, S100a1, Mrps11, Nrxn3, Mrps26, Zbbx, Arhgef1, DEFB4B, Mmp27, Pygl, B4gat1, Prrc2a, Prss2, Inpp5k, OR5W2, Aga, Il16, Rnmt,
Zfp46, Fzr1, Il22ra2, Gphb5, Cyp26c1, Pex26, Lamb1, Nox4, Irgm1, Fut7, Irak4, Soat2, Mamdc2, Metap1d, Mob3a, Tmprss11d, Hsd11b2, Mindy4, Pax6, Parn, Ifng, Rbpms2, Mapre3, Slc25a45, HSFY1,
Stag3, SPATA31F1, Crnn, Ampd2, Trim5, Klrb1, Tifab, Atf6b, Pard3, Sytl3, Spcs3, Nin, Cxcl5, Tm4sf19, Krr1, Pfkfb3, Ccdc86, Sod3, OR11A1, Arsa, Pcnx4, Arl6ip6, C1d, Rasip1, SULT1C3,
Lars2, Emsy, Asz1, Smpd1, Sike1, Clrn3, Hrnr, Derl1, Psma1, Slc35a5, Plau, CCL23, Gcnt3, Il18rap, Tnfrsf18, Trim43b, Iqgap1, Hook3, Smim1, Mark2, Ska2, Spns1, Tlcd5, Xrn1, Nrxn1,
Cdk5, Insyn2b, Psmc5, Trf, Foxj1, Anln, Pecam1, Rpl29, Ccnb1, Lrrc19, Sphk2, Pcdhb4, Ctnnd1, Ifi211, Entpd1, Pik3cg, Slc41a1, Slc36a3, Plin4, Selenop, Dcps, Hcls1, Pgk2, Ptpn7, Acsf2,
Npff, Rasgrp4, Creb1, Hilpda, Bax, Znf83, Coq10a, Psmd14, Lbp, Angel2, Hyal2, Socs4, Capn13, Cog1, Iqcf1, Midn, Smyd2, Or5d14, Sub1, Tra2a, Kplce, Ercc5, Cep250, Hoxa9, Etnppl,
Aldh3a2, Tmigd1, Or14j1, Pcdhb15, OR13F1, Ints14, Vwa5b1, Or4d10, Dclk2, Thrap3, Syngr1, Atg5, Trim25, Ccdc177, Cct2, Mcm3, Tmem164, Adgrg7, Cxcr3, Hrk, Lmntd2, Bex4, Mterf1a, Trappc8, ARMCX5-GPRASP2,
Cd207, SUPT20HL2, Ccdc25, Spatc1l, Ssc4d, OR5T2, Ift74, Zdhhc12, Tenm1, Wdr64, Septin10, Stk38, Cdipt, OR5K2, Pin4, Mat2a, Layn, Acap2, Gap43, OR7G1, ZNF780A, Csta1, Pdpk1, Psen2, Usp25,
Akna, Prss38, Krt8, Vhl, Tnfaip2, Gal3st3, Stox1, Nlrc4, Frrs1, Kcnh5, Efcab6, Ces1g, Cdh17, Sack1g, Cfap157, Gnpda1, Bcl2l12, Fam50b, Cxcl13, Krtcap2, Abhd17a, Mis18a, Meis2, Trpc3, Vta1,
Acvrl1, Ffar3, Gatad1, Casp6, Lats2, Sh2d1b1, Slc23a1, Polr1b, Cyrib, Fndc8, Itch, Adamtsl5, Efcab14, OR7G2, Or13j1, St7l, C4a, Mppe1, Hivep2, Pkmyt1, Tspan31, Kl, Wdr62, Tmem45a, Shisa9,
Spdya, Slf2, Atp5pd, Kctd5, Gtf2f1, Was, Kcnk15, Vgll1, Akap9, Ift70b, Plgrkt, Msr1, Lmbr1, Ndufb4, Or51q1, ZNF892, Nudt18, Ube2q1, Or5m9, Ccdc192, Bet1l, Dnajc13, Ppdpf, Pnpla5, Prss54,
Dusp21, CT45A10, DNAH7, Fnta, Or56a4, OR1A2, Llgl1, Elapor2, Mmab, Shc3, Pfkl, Or56a3, Zfp36, MS4A6A, Amigo1, Slc26a11, Alyref, Isca1, Mbnl1, Commd6, Prrg1, Musk, Tmem94, Casp8, Zfp277,
Pcdhb16, Il34, Rnf149, Grap2, Als2cl, Dnajc2, Nkx6-3, Tmc6, Csf3r, Mynn, Mrpl41, Tacr3, Spred3, Myh6, Galp, Or8a1, Ly9, Zc3hav1, Tmbim4, Pank2, Nkain1, Tmem176b, Eno4, Mpv17l2, Rasl11a,
Tbc1d13, Commd2, Psme2, Mink1, Igsf9, Tax1bp1, Ttc29, Scn10a, Pusl1, Zfp185, Igsf6, Myo5b, Dnase2a, Slc4a4, Nufip1, Rapsn, Spag16, Senp6, Zfp473, Pi16, Mpp2, Rnase1, Mipep, Pafah1b3, Lrrtm3,
Zan, Cybrd1, Serpina1f, Ect2, Creb3l4, Zscan29, Stx5a, Pcolce, Rnase4, Psmd6, Stard3, Slc30a8, Hoxd8, Or5an1, Frmd8, Htatsf1, Mfng, Mpg, Or6c2, Smarca5, Smarcd3, Rab9, Ypel2, Or5m8, Trappc12,
Adrm1, Cd209a, Tpsb2, OR5T3, Dpp8, Krt33a, Dgat2l6, Pla2g2c, CORO7-PAM16, Pklr, Capsl, Tktl1, OR10AG1, Slc39a11, Tbata, Folh1, ZNF429, Mpnd, Prr5, Wdr74, Kdelr2, Hs3st3a1, Uqcc2, Htr4, Usp49,
Or1m1, Ivns1abp, Serpinb12, Limk2, Hephl1, Tnni3, Emg1, Bicral, Xkr7, Prr18, Prr30, Chct1, KRTAP13-3, Chgb, Spaar, Igdcc4, Ticam1, Tpd52l1, Adpgk, SSX4B, Prr33, Ccl17, Trpm3, Ldlrad2, Cmc4,
Shoc1, Nr1d1, Jpt2, Nipsnap3a, Ccdc22, Myrf, Cnot6l, Dcc, Sec22c, Ccdc57, Stox2, Adgrv1, Slc16a7, Cers1, Ngdn, Adm, Leprot, Tex11, Cntn6, OR5P2, Tex19.1, Rbm3, Mrps18a, Fnip2, Fndc9,
Lrrc31, Il36rn, Slc39a9, Zfp691, Cimap3, Or51f1, Trmu, Vmo1, Adamts4, Incenp, Krt19, Zfp57, Irag2, Gulp1, Rnaseh2a, Eomes, Ccdc27, Pcdhga5, Arhgap32, Tob2, Ppp3ca, Acta1, Arln, U2af1l4, Col27a1,
Calml3, Gpank1, Slc25a29, Nudcd1, Prkar1a, Mrpl13, RBAK-RBAKDN, Gpx8, Fggy, Mrpl1, Sorbs3, Nlrx1, CHRFAM7A, Slc17a7, Thbs4, OR2AJ1, Kmt5b, Zyx, Csrp1, Dctn5, Spatc1, C1qtnf2, Mro, Tfap4, Septin11,
Eri1, Pimreg, Phactr1, Ctdspl2, Mchr1, Trip11, Fbrs, Rec114, Zfp407, Adcy8, Ipp, Rcan1, Lratd2, Pld4, Mnt, Ythdf2, Spcs2, Ggn, Manbal, Slc48a1, Fam216a, Adgb, Slc22a13, Mageb6-ps, Acod1,
Cacna1d, ADH6, DEFB118, Ruvbl2, Ripk2, Hdac9, Loxl2, Esm1, Rgs18, Spop, Tnmd, Serbp1, Milr1, Sft2d1, Dlx4, Gstm1, Zfp668, Dnaaf6, Svep1, Sycp2, SPIN2B, Sack1c, Klk15, Rxfp4, Cant1,
Ghr, Sema6c, Pcgf2, OR8G3, Armh2, Togaram1, Crx, Acadvl, Ube2u, Jph4, Polr1h, Krtap3-3, Mdh2, Lhfpl7, Heatr6, Dmxl1, Dlc1, Vash1, Gprin2, Exoc2, SLCO6A1, Elk4, Cfap300, Saxo4, Tlr2,
Rassf3, Ctu1, Pde9a, Tesc, Dnal1, Chrd, Ly6l, Enpp5, Pax4, Ackr4, Mettl1, Tceal6, Mfap2, Krabd3, Tmem131, Celf2, Hycc1, Adprh, Ampd3, Dennd1c, Rab25, Tmem106b, Corin, Spindoc, Dscc1,
Serpinh1, Zfpm1, Syn1, Paqr5, Dmkn, Mpeg1, Ngrn, Dppa5a, Nop16, ADH1B, Nt5dc3, Ecsit, Card11, Cdh19, Pasd1, Vwf, Tspan15, Ndufa2, Acsm1, C1qtnf5, Fam32a, Rdh13, Marveld1, Plekhb1, Ostf1,
Apbb1ip, Usp32, Or5b21, Aprt, Smox, Stxbp1, Kcnk2, P4htm, Cdca8, Cxcl3, Syce3, Rp1l1, Ttll9, Glipr1, Cinp, OR10H2, Elf3, Fgd1, Tmem218, Stbd1, Or2a14, Poglut3, Rnf7, Tkt, Parm1,
Pde4a, Ndufs3, Potefam1, Ccr1, Kcnu1, Ppp2r3c, Fbxw20, Gpr52, Rufy4, Dennd10, Ogfr, Wdr70, Abracl, Cers6, Chst7, Cdk2ap1, Wfdc2, Tmem68, Celf5, Scarb2, Mageb5, Ttc39c, Tnfrsf11a, ZNF233, Nme5,
Celf3, Enpp3, Rps6ka3, Mrgprx1, L1td1, Rnpep, Ccnd2, Cyth4, Slc9b2, Ccdc12, Or5a1, Dmrt2, OR4C6, OR7A17, Btf3l4, Trappc6a, Uhmk1, Il31, Pros1, Trpt1, Uba1, Mrpl30, Stk26, Umad1, Rundc1,
Ints4, Mycbp2, Papola, Or6c1, Glyat, OR8H3, Rcor2, Smim40, Olfm4, Drc11l, Map3k5, Slc17a2, Gpr143, Obp2b, Trex1, Tbc1d23, Pfkfb1, Zkscan4, Dnajc1, Ppp1r15b, Pcdhgb5, Aldh1a2, Agbl4, Spmip1, Daw1,
Cert1, OR14A2, Slpi, Chrna4, Ints12, Gpihbp1, ERVFRD-1, Ptprc, Nol3, KRTAP4-3, Rimbp2, Tsga13, Or2ag2, Cd101, Pate4, Rnase10, Sirt3, TAS2R10, Slc17a9, Zp2, Cfap90, Dbh, Serinc2, Wasf3, Tbp,
Sec24b, Ndrg4, Ier2, ZG16B, Kremen2, Mrps33, Serpinb6a, Srek1ip1, Usf1, Nat8, Mpc1l, Tmem179b, Trp53rkb, Fem1c, Ppp4r3b, Brwd3, Dtna, Bcs1l, Adam22, Zfp488, Bcl2a1a, Ap2a2, Polk, Rb1cc1, Itga4,
Calml4, Pcdha4, Cox7b2, Glg1, Ccrl2, Cmtm7, Ptprb, Hps6, Akap14, Gabpa, CYP21A2, Ndel1, Elf5, RBMY1D, Slc13a3, Cdh4, Fbxo15, Lhfpl6, OR1I1, Nup214, Kif6, Nkx2-9, Pou4f3, Siglece, Ovca2,
Leng1, Pax7, Ccdc77, Dnah14, Fam169a, Ccdc195, Tsbp1, Psmc2, Tpd52, Aicda, Pam16, Il36g, Chrm1, Adam12, Cend1, Dglucy, Arl13b, Ctnna2, Cdc42bpa, Rep15, Pagr1a, ZNF648, Azgp1, Psmb4, Mettl9,
TCL1B, G6pc3, Eif3d, Spats2l, Itih5, OR5L1, TAS2R14, Txnl4b, Rbm25, Cpt1a, Lrpap1, Slc25a17, Trappc2l, Nsdhl, Cox17, Tirap, Lactbl1, Cradd, Smg1, Enpp7, Sppl2a, Apba2, Pbld1, Ccdc149, Sap18,
Nudt22, Aar2, Nfatc4, Sumo2, Clec2d, Arfip1, Tpgs1, Cpne1, Gabra4, Scamp3, Rrm1, SLFN12L, Casq2, Aadacl2, Rapgef5, Fkbp15, Tomm40l, Syngap1, Uqcc4, Wnt8a, CES2, Pdcl, Il17f, Clasp1, ZNF395,
Exosc4, Fbxo3, Ppp6r1, PWWP4, Ccl22, CES3, Gprin1, Grik5, SLC9C2, Luzp1, Ccr5, Clstn1, Card6, Rom1, Iscu, Defa6, Hspbp1, Rpa3, Lamb3, Wdr83os, Fsip2, Chchd4, Tbc1d2b, Ercc1, Gpha2,
Nbr1, Pomgnt1, Rad54l, Adgrg5, Pcdh10, Thbd, Spam1, Fam3c, Chchd2, Znfx1, Mmp13, Srebf1, Fam237b, Akr1d1, Clstn3, Med21, PPAN-P2RY11, Snrpd2, Syngr3, Maff, Cdc26, Lgals3, Kbtbd4, Cdc34, Nt5c3,
Slc36a2, Cox8a, Ccdc201, Mocos, Arl14epl, Slc22a1, Itgav, Arhgap5, Pde3a, Ube2r2, Frey1, Dcaf8, Mcm7, Hmgcr, Pum2, Tectb, BOD1L1, Rnf31, Polr3d, Tmt1b, Serpinc1, Fam107b, Eif3k, Sparc, Nsg1,
Pabpc1l2b, Rab28, Fabp6, Chrna9, Gtf2b, Unc13d, Rccd1, Tmem175, Psenen, Ntng2, Pebp4, Pik3c2a, Or52n5, Rnf40, Il18bp, OR13H1, Cntrl, Srp72, Ctf1, Lamc3, St8sia3, Tank, Tnfrsf14, Dhx8, Phf11,
Calca, Ints9, Cys1, Cntln, Nps, Itga2, Adgre1, Grik1, Gdap2, Rasgrp3, Brcc3, Pnkd, Or6c6, Or6c76, Slc7a7, Tcap, Phc1, Pfkfb2, Hspa5, Adamts20, DDTL, Pinlyp, POTEF, Or5d18, Slc16a3,
Slc5a9, Ear3, Yipf6, Cplane2, Inpp5f, CALML5, Nat14, Tmco5a, OR2T5, OR52E6, Cdh23, Arpc1b, Atp6v1b1, Tbce, Lpar4, Tmem182, Slc51a, Trim3, Tmem25, Spib, Slc28a2, Gbp6, Susd1, Spi1, Ppef1,
Serpini1, Smim12, Cfap73, Rab33b, Vpreb1a, Cfi, Chlsn, S100a14, Septin6, Fkbp11, Fgl1, Krt32, Kcnd1, Axl, Coq8b, Slc15a3, HLA-DQB2, Ttr, Lbx2, Spta1, H3c13, Pwwp3b, Crb1, Or10g3, Nprl3,
Enthd1, Tmem89, Otud7a, Tnfrsf4, Madcam1, Il17c, Rdh5, Mrps17, Dvl2, Plekhg6, Diaph1, Grin2b, Hinfp, Or4c12, Cnih4, Or5d3, Gata6, Fhip1a, Sh2b2, Selenok, Spef2, Wnk3, Hacd4, Dppa2, Gpa33,
Tmsb10, Nubp2, CLDN34, Etfb, Lime1, TAS2R1, Madd, Farp2, Ifna7, Ptges3l, C2cd3, Treml1, Amot, Sting1, Traf3ip3, Sypl1, PRAMEF7, Nek11, Fbh1, Rab5c, Dcun1d1, PPP1R2B, Lrriq4, Dhrs9, Exoc3l,
Fbxl15, Mpp3, Capza1, Qsox1, Stpg2, Tsga10ip, Ndufa7, Cimip6, Pycr2, Myct1, RAET1G, OR4C46, Kidins220, Poll, Oit3, Abi2, Adgrg6, Usf3, St3gal4, Zp4-ps, Rnf39, Bgn, Rab1b, Prss22, Chmp1b,
Slc44a4, Or1n1, Ap1s1, Tubg1, Mrps9, Atg3, Rpl15, Vps26a, Lyrm9, Ogt, Pigo, Or2y1, Rab5a, CCL21, Tpd52l2, Uros, Fam246a, Ddr2, Ccdc68, Strip1, Tex13d, Gmds, Gmnn, Dpm1, Cd300c,
Tut4, Abhd16b, Pik3ip1, Nr2f2, Lfng, ISOC2, Cmas, Unc93a, Gcm2, Acbd5, Scgb3a1, Glipr1l1, Or4a47, Kctd11, REG1A, Cldn17, Mmp21, Or11h7, Pik3c2b, DYNLT1, Rin3, Rtn4rl1, Cul4b, Or8b3, GTF2IRD2B,
Nrarp, Cadps2, Metap1, Qpctl, Dmd, Ghdc, Ahdc1, OR5K4, Ltf, Jade3, VN1R4, Kctd4, Tes, Ephx1, Ubac2, Ankrd34b, Tbrg1, Smchd1, Cd81, Zfp574, Prpf40a, Nanos3, Fmnl3, Fbxo7, Gphr,
Or52r1, Negr1, Qpct, Chga, H2al3, Myot, Fez2, B3gnt2, Or52k2, SLC60A2, Abcb8, Pgap2, Ccni, Pprc1, Prss16, Hsd17b6, Dcdc2b, Zfp202, HLA-DRA, Usp48, Klhl24, Klhl26, Or2v2, Nynrin, Ldb2,
Timp4, Trip12, Il33, Map3k15, Clpx, Fnbp4, Zfp503, Alg12, Ldaf1, Kat6b, Tafa5, Dennd2b, Or2v1, St6galnac3, Aldh3b2, Klk1, Arhgef39, Irf3, Asdurf, Adh7, Atl3, Ddx18, Slc35b2, Tex101, Mrps27,
Slc6a1, Psmb7, Tie1, Cdc42ep5, Lrrn4, Plscr1, Pde6b, Hal, Alg14, Nhlh2, Slc61a1, Slc9a9, Gpr68, Cul7, Slc16a13, Elmo1, Bicd1, Med4, Kctd2, Or4e1, Otop2, Pafah1b2, Nmrk1, Clip3, Bdkrb2,
Tcf23, Il21r, Gcc2, SERPINA3, Ldlr, Trim38, Or10ad1, Supv3l1, Abcc8, KIR2DL4, Pmel, Galnt18, Svil, Gbp2, Areg, Ncoa3, Abhd12b, Nlrp10, Lpp, Stk24, Ctif, Ncstn, Ccnjl, VN1R5, Zc3h10,
Ppp1cc, Gnai2, Ccdc71l, Commd5, Tdo2, Or4d1, Grm6, Scyl1, Dhx38, Riiad1, Dnajc18, Adam10, Rapgef4, Sytl5, Npdc1, Lamtor5, Ica1, Ppme1, Stap2, Cog7, Gabpb2, Tmem223, Gli3, SLFN11, Pdhx,
Aoc1, Nlrp1a, Slc24a5, Xiap, Tg, Vma12, Klrc1, Saxo1, SERPINA1, Cdh24, Stoml3, Plxnb2, Nxnl1, Nacc2, Spata22, Nudt15, Nom1, Galntl6, Prdx5, Cops6, Tshz1, Smim29, Pcdhb5, Dcakd, Ocstamp,
Fcrlb, Tpra1, Terf1, Ncf4, Frk, Adgrf3, Ythdf3, Fbf1, REG1B, Spopl, Ptpre, Gdpd4, Cxcr2, Hmgn5, Gnrhr, TGIF2LY, Glb1, Ccdc142, Hsbp1l1, Ccl8, Entpd3, Bzw2, Pcdhb13, Zfp148, Acin1,
Fam91a1, Erp44, Sp8, Fyn, Tex261, Dtymk, Dach2, Slc22a5, Cyb5b, MUC3B, Ccr7, Btbd16, Eppin, Riox1, Zfp513, Ifit3, Slc22a16, Akip1, Myom3, Nanos1, Cnih2, Rab6a, Acap3, OR7E24, Slc35b3,
Sell, KRTAP4-5, Snrpe, Nfs1, Fam178b, Thada, Snd1, Gpr55, Kcnj3, Traip, E2f4, Plekhj1, Nxf1, Nudt12, Rc3h1, Kcnab2, Ndst2, HBA2, Plaur, Dnajc5g, Cxcr1, OR14C36, Cnot11, Trnt1, Snx16,
Mnd1, Colec12, Pycr3, Myrfl, Cdca7l, Nwd1, Plxnb1, Bbip1, H6pd, Ksr1, Herpud2, H2bc4, Ctnnb1, Adtrp, Calhm3, Hpd, Alox5ap, Cpa4, Nostrin, Litaf, Ccdc179, Gmfb, Hoxa3, Cdx4, Gpr4,
Or10j5, Hikeshi, Avpr2, Hif3a, Lin9, Strn, Gstp1, Myef2, Arhgap31, Rpl36a, Rpl36al, Pdp2, Cracr2a, Tlr3, Il12rb2, Nrsn2, Htr2a, Eif1ax, Or10a2, Lad1, Pcdhga1, Or10a3, Sox7, Ocm, Acvr1, Fyco1,
Efemp1, Dynlt2b, Fgf13, Wdr46, Ric8b, Foxo4, Bbs5, Slc67a1, Plin2, Cdh10, Sec16a, Krtap4-1, Rps13, Ip6k3, Vstm2b, Pnma3, Dpysl4, Tgds, Clcnka, Zfp28, C1qtnf4, CKMT1B, Polr1a, Trim46, Zc3h3,
Gpc2, Ccdc93, Bdh2, Tram1, Zmiz1, Ephx3, Sgsh, Dido1, Pcgf5, Akr1b10, Tubgcp4, Smpx, Zfp260, Slc16a4, Eif5, Ankrd34a, Tmem59, Mims1, Or4s2, Srsf5, Il11ra1, Flii, Cmtm3, Lrg1, Spats2,
Ascl4, Psmg1, Arhgdib, Dydc2, Fancc, Polr2h, Iqgap3, H4C15, Psmb10, Anxa9, Rgs1, Sec24c, Aimp1, Etv2, Cst3, Pnpla1, Lgals12, Fcrl1, Abca6, Palb2, Rfk, Faap20
